Organism: Caenorhabditis elegans
Source: Alliance of Genome Resources curated wild-type expression

Genes expressed here (55):
- cam-1 (Tyrosine-protein kinase receptor cam-1): (Nematoda Life Stage, in situ reporter) PMID:10556063
- cat-1 (Major facilitator superfamily (MFS) profile domain-containing protein): (Nematoda Life Stage, immunohistochemistry) PMID:9870940
- ceh-100 (Homeobox domain-containing protein): (L4 larva Ce, expression assay) PMID:32814896
- ceh-18 (Homeobox protein ceh-18;POU domain protein): (L4 larva Ce, in situ reporter) PMID:32814896
- ceh-21 (Homeobox protein ceh-21): (L4 larva Ce, in situ reporter) PMID:32814896
- ceh-30 (Homeobox protein ceh-30): (L4 larva Ce, in situ reporter) PMID:32814896
- ceh-38 (Homeobox protein ceh-38;One cut domain family member): (L4 larva Ce, in situ reporter) PMID:32814896
- ceh-39 (Homeobox protein ceh-39): (L4 larva Ce, in situ reporter) PMID:32814896
- ceh-41 (Homeobox domain-containing protein): (L4 larva Ce, in situ reporter) PMID:32814896
- ceh-44 (Homeobox protein cut-like ceh-44): (L4 larva Ce, expression assay) PMID:32814896
- ceh-48 (One cut domain family member): (L4 larva Ce, in situ reporter) PMID:32814896
- ceh-58 (Homeobox domain-containing protein): (L4 larva Ce, expression assay) PMID:32814896
- ceh-74 (Homeobox domain-containing protein): (L4 larva Ce, in situ reporter) PMID:32814896
- ceh-82 (Homeobox domain-containing protein): (L4 larva Ce, in situ reporter) PMID:32814896
- ceh-88 (Homeobox domain-containing protein): (L4 larva Ce, in situ reporter) PMID:32814896
- ceh-89 (Homeodomain-only protein): (L4 larva Ce, expression assay) PMID:32814896
- che-7 (Innexin): (Nematoda Life Stage, in situ reporter) PMID:19621339
- crtc-1 (CREB-regulated transcription coactivator 1 homolog): (Nematoda Life Stage, in situ reporter) PMID:25723162
- cylc-2 (Lipoprotein): (Nematoda Life Stage, in situ reporter) PMID:19875417
- dkf-2 (Serine/threonine-protein kinase dkf-2): (Nematoda Life Stage, in situ reporter) PMID:19671928
- dop-3 (Dopamine receptor 3): (Nematoda Life Stage, in situ reporter) PMID:19609300
- exc-7 (RRM domain-containing protein): (newly molted young adult hermaphrodite Ce, expression assay) PMID:32550450
- fax-1 (Nuclear hormone receptor family member fax-1): (Nematoda Life Stage, immunohistochemistry) PMID:16183052; (Nematoda Life Stage, in situ reporter) PMID:10648229
- flp-22 (SPSAKWMRF-amide 3): (Nematoda Life Stage, in situ reporter) PMID:15236235
- flp-32 (FMRF-Like Peptide): (Nematoda Life Stage, in situ reporter) PMID:33378642
- flp-7 (TPMQRSSMVRF-amide 2): (Nematoda Life Stage, in situ reporter) PMID:33378642; (Nematoda Life Stage, in situ reporter) PMID:15236235
- glr-4 (GLutamate Receptor family (AMPA)): (Nematoda Life Stage, in situ reporter) PMID:33378642
- glr-5 (GLutamate Receptor family (AMPA)): (Nematoda Life Stage, in situ reporter) PMID:11222641
- hlh-2 (Helix-loop-helix protein hlh-2): (Nematoda Life Stage, immunohistochemistry) PMID:9187144
- inx-19 (Innexin-19): (Nematoda Life Stage, in situ reporter) PMID:17512411; (Nematoda Life Stage, in situ reporter) PMID:23093425
- lgc-56 (Ligand-Gated ion Channel;Ligand-gated ion channel 50): (Nematoda Life Stage, in situ reporter) PMID:33378642
- lin-11 (Protein lin-11): (L4 larva Ce, in situ reporter) PMID:28215941; (L4 larva Ce, expression assay) PMID:32814896; 4 more
- lin-41 (Protein lin-41): (Nematoda Life Stage, expression assay) PMID:35622497
- madd-4 (Protein madd-4): (Nematoda Life Stage, in situ reporter) PMID:22014523
- mbr-1 (Mblk-1-related factor 1): (Nematoda Life Stage, in situ reporter) PMID:33378642; (Nematoda Life Stage, in situ reporter) PMID:16139210
- mgl-3 (G-protein coupled receptors family 3 profile domain-containing protein): (Nematoda Life Stage, in situ reporter) PMID:18680713; (Nematoda Life Stage, in situ reporter) PMID:33378642
- mod-1 (Serotonin-gated chloride channel mod-1): (Nematoda Life Stage, in situ reporter) PMID:22491324
- ncr-1 (NPC intracellular cholesterol transporter 1 homolog 1): (Nematoda Life Stage, in situ reporter) PMID:15509773
- nlp-57 (Neuropeptide-Like Protein): (Nematoda Life Stage, in situ reporter) PMID:19875417
- nlp-7 (Neuropeptide-like protein 7): (Nematoda Life Stage, in situ reporter) PMID:19875417
- ntc-1 (Nematocin): (Nematoda Life Stage, in situ reporter) PMID:23112335
- ntr-1 (G-protein coupled receptors family 1 profile domain-containing protein;Nematocin receptor 1): (Nematoda Life Stage, in situ reporter) PMID:23112335
- rig-1 (neuRonal IGCAM): (Nematoda Life Stage, in situ reporter) PMID:19341471
- rig-6 (Contactin rig-6): (Nematoda Life Stage, in situ reporter) PMID:19341471
- ser-1 (G-protein coupled receptors family 1 profile domain-containing protein): (Nematoda Life Stage, in situ reporter) PMID:17443782
- ser-2 (G-protein coupled receptors family 1 profile domain-containing protein;Tyramine receptor Ser-2): (Nematoda Life Stage, in situ reporter) PMID:14568548; (Nematoda Life Stage, in situ reporter) PMID:15569254
- ser-6 (G-protein coupled receptors family 1 profile domain-containing protein): (Nematoda Life Stage, in situ reporter) PMID:24446241
- tbh-1 (Tyramine beta-hydroxylase): (Nematoda Life Stage, immunohistochemistry) PMID:15848803; (L1 larva Ce, in situ reporter) PMID:34836956; 5 more
- tdc-1 (Tyrosine decarboxylase): (Nematoda Life Stage, in situ reporter) PMID:25594177; (Nematoda Life Stage, immunohistochemistry) PMID:15848803
- top-1 (DNA topoisomerase 1): (Nematoda Life Stage, in situ reporter) PMID:22452997
- unc-62 (Homeobox protein unc-62): (L4 larva Ce, in situ reporter) PMID:32814896
- unc-7 (Innexin;Innexin unc-7): (Nematoda Life Stage, in situ reporter) PMID:19621339
- unc-9 (Innexin;Innexin unc-9): (Nematoda Life Stage, in situ reporter) PMID:19621339
- wrk-1 (Ig-like domain-containing protein): (Nematoda Life Stage, in situ reporter) PMID:19341471
- zag-1 (Zinc finger E-box-binding homeobox protein zag-1): (L4 larva Ce, in situ reporter) PMID:32814896

Structure: RICR
Ring interneuron
Identifier: WBbt:0003940
Parent terms: is a lateral ganglion right neuron; is a head neuron; is a RIC
